Organism: Homo sapiens
Source: MSigDB 2026.2.Hs, GO biological process

Members (41):
- AMBN (ameloblastin)
- TGFB1 (transforming growth factor beta 1)
- ODAPH (odontogenesis associated phosphoprotein)
- WNT6 (Wnt family member 6)
- GLI2 (GLI family zinc finger 2)
- STIM1 (stromal interaction molecule 1)
- APCDD1 (APC down-regulated 1)
- ROGDI (rogdi atypical leucine zipper)
- HDAC2 (histone deacetylase 2)
- FOXC1 (forkhead box C1)
- TBX1 (T-box transcription factor 1)
- CFTR (CF transmembrane conductance regulator)
- KLK5 (kallikrein related peptidase 5)
- BSG (basigin (Ok blood group))
- SLC34A1 (solute carrier family 34 member 1)
- FAM20A (FAM20A golgi associated secretory pathway pseudokinase)
- CSF3R (colony stimulating factor 3 receptor)
- AMELY (amelogenin Y-linked)
- AMTN (amelotin)
- MMP20 (matrix metallopeptidase 20)
- SLC24A4 (solute carrier family 24 member 4)
- KLK4 (kallikrein related peptidase 4)
- SCN10A (sodium voltage-gated channel alpha subunit 10)
- RELT (RELT TNF receptor)
- DSPP (dentin sialophosphoprotein)
- EDA (ectodysplasin A)
- ITGB6 (integrin subunit beta 6)
- ODAM (odontogenic, ameloblast associated)
- SERPINE1 (serpin family E member 1)
- ENAM (enamelin)
- CAMP (cathelicidin antimicrobial peptide)
- FAM20C (FAM20C golgi associated secretory pathway kinase)
- FOXI3 (forkhead box I3)
- ANKRD11 (ankyrin repeat domain 11)
- SCN5A (sodium voltage-gated channel alpha subunit 5)
- MSX1 (msh homeobox 1)
- HDAC1 (histone deacetylase 1)
- CTNNA1 (catenin alpha 1)
- SLC4A2 (solute carrier family 4 member 2)
- BMP2 (bone morphogenetic protein 2)
- AMELX (amelogenin X-linked)

Gene list: GOBP_ODONTOGENESIS_OF_DENTIN_CONTAINING_TOOTH
odontogenesis of dentin-containing tooth
Exact source: GO:0042475
